LUMACAFTOR
Homo sapiens, Probes & Drugs

Targets (7):
- ADORA3 (adenosine A3 receptor): biochemical pActivity 4.82
- ADRA1A (adrenoceptor alpha 1A): cellular pActivity 4.6
- CFTR (CF transmembrane conductance regulator): binding agent, modulator, stabiliser; biochemical pActivity 5.59; cellular pActivity 5.58; drug target
- CYP2C8 (cytochrome P450 family 2 subfamily C member 8): biochemical pActivity 4.92
- CYP2C9 (cytochrome P450 family 2 subfamily C member 9): biochemical pActivity 4.5
- NR1I2 (nuclear receptor subfamily 1 group I member 2): biochemical pActivity 5.97
- PDE4D (phosphodiesterase 4D): biochemical pActivity 4.82
